Gene set: tnfaip3
Organism: Homo sapiens
Source: Harmonizome dataset GeneRIF Biological Term Annotations
Set type: biological term
Association: gene-biological term associations from literature-supported statements describing functions of genes
Measurement: association by literature curation
tumor necrosis factor, alpha-induced protein 3. This gene was identified as a gene whose expression is rapidly induced by the tumor necrosis factor (TNF). The protein encoded by this gene is a zinc finger protein and ubiqitin-editing enzyme, and has been shown to inhibit NF-kappa B activation as well as TNF-mediated apoptosis. The encoded protein, which has both ubiquitin ligase and deubiquitinase activities, is involved in the cytokine-mediated immune and inflammatory responses. Several transcript variants encoding the same protein have been found for this gene. [provided by RefSeq, Jul 2012] (NCBI Entrez Gene Database, 7128)

Genes (34):
ATF3, BANK1, BTG1, CCR5, CLK1, CXCL12, CXCL8, ETS1, FAM167A, GZMB, IFI27, IL1RN, KLF2, MARCO, MIR125A, MIR125B1, MIR214, MIR29C, NAA25, NFKB1, NKIRAS2, NR2C2, NR3C1, NR4A2, PPARG,
REL, STAT4, TAGAP, TNFAIP3, TNFRSF8, TNFSF10, TNFSF4, TNIP1, ZFP36
